Organism: Homo sapiens
Source: Gene Ontology annotations
Aspect: biological process
Evidence codes: IDA direct assay; IEA electronic annotation; IMP mutant phenotype; ISS sequence or structural similarity

Genes annotated directly (4):
- LILRB1 (leukocyte immunoglobulin like receptor B1): involved in, IDA PMID:18802077
- FBN1 (fibrillin 1): involved in, IDA PMID:24039232; IEA
- LTF (lactotransferrin): involved in, ISS
- FBXW7 (F-box and WD repeat domain containing 7): involved in, IMP PMID:29149593; IEA

GO term: negative regulation of osteoclast development
Any process that stops, prevents or reduces the frequency, rate or extent of osteoclast development.
Identifier: GO:2001205
Synonyms: negative regulation of osteoclast cell development
Parent terms: is a negative regulation of osteoclast differentiation; is a regulation of osteoclast development
Regulates: negatively regulates osteoclast development
